SLC8A1
Homo sapiens, miEAA, miRTarBase mature

microRNAs (44):
hsa-miR-4683, hsa-miR-1825, hsa-miR-190a-3p, hsa-miR-6124, hsa-miR-6822-3p, hsa-miR-5011-5p, hsa-miR-5693, hsa-miR-4699-3p, hsa-miR-410-3p, hsa-miR-494-3p, hsa-miR-185-5p, hsa-miR-5582-5p, hsa-miR-4784, hsa-miR-3606-3p, hsa-miR-4668-3p, hsa-miR-4423-3p, hsa-miR-501-5p, hsa-miR-6847-5p, hsa-miR-4775, hsa-miR-3622a-5p, hsa-miR-512-3p, hsa-miR-760, hsa-miR-513c-3p, hsa-miR-199b-5p, hsa-miR-4282,
hsa-miR-3150b-3p, hsa-miR-4766-5p, hsa-miR-3924, hsa-miR-557, hsa-miR-3148, hsa-miR-500a-5p, hsa-miR-6888-5p, hsa-miR-1-3p, hsa-miR-1305, hsa-miR-599, hsa-miR-8057, hsa-miR-146a-3p, hsa-miR-199a-5p, hsa-miR-590-3p, hsa-miR-507, hsa-miR-3161, hsa-miR-3978, hsa-miR-513a-3p, hsa-miR-3135a
